Organism: Homo sapiens
Source: Harmonizome dataset CCLE Cell Line Gene Mutation Profiles
Set type: cell line
Association: gene-cell line associations by mutation of gene in cell line
Measurement: gene mutation by hybrid capture sequencing

Genes (88):
- ABL2 (ABL proto-oncogene 2, non-receptor tyrosine kinase)
- ADAM18 (ADAM metallopeptidase domain 18)
- ADAM28 (ADAM metallopeptidase domain 28)
- AKAP12 (A-kinase anchoring protein 12)
- APAF1 (apoptotic peptidase activating factor 1)
- ASPH (aspartate beta-hydroxylase)
- ATP10A (ATPase phospholipid transporting 10A (putative))
- AURKC (aurora kinase C)
- BMP2K (BMP2 inducible kinase)
- BRDT (bromodomain testis associated)
- BUB1 (BUB1 mitotic checkpoint serine/threonine kinase)
- CACNB2 (calcium voltage-gated channel auxiliary subunit beta 2)
- CARD10 (caspase recruitment domain family member 10)
- CASP1 (caspase 1)
- CDH3 (cadherin 3)
- CDK2 (cyclin dependent kinase 2)
- CLTCL1 (clathrin heavy chain like 1)
- CSMD3 (CUB and Sushi multiple domains 3)
- CUBN (cubilin)
- CYB5R4 (cytochrome b5 reductase 4)
- DST (dystonin)
- EPHA5 (EPH receptor A5)
- ERBB3 (erb-b2 receptor tyrosine kinase 3)
- ETV1 (ETS variant transcription factor 1)
- EXT1 (exostosin glycosyltransferase 1)
- FANCM (FA complementation group M)
- FASLG (Fas ligand)
- GRIA3 (glutamate ionotropic receptor AMPA type subunit 3)
- GRIN2A (glutamate ionotropic receptor NMDA type subunit 2A)
- GUCY2C (guanylate cyclase 2C)
- HERC2 (HECT and RLD domain containing E3 ubiquitin protein ligase 2)
- HGF (hepatocyte growth factor)
- HIPK2 (homeodomain interacting protein kinase 2)
- ILK (integrin linked kinase)
- ITPR2 (inositol 1,4,5-trisphosphate receptor type 2)
- KLK7 (kallikrein related peptidase 7)
- KRAS (KRas proto-oncogene, GTPase)
- KTN1 (kinectin 1)
- LRP1B (LDL receptor related protein 1B)
- MAML2 (mastermind like transcriptional coactivator 2)
- MAML3 (mastermind like transcriptional coactivator 3)
- MAP3K14 (mitogen-activated protein kinase kinase kinase 14)
- MAP3K4 (mitogen-activated protein kinase kinase kinase 4)
- MLLT3 (MLLT3 super elongation complex subunit)
- MLLT6 (MLLT6, PHD finger containing)
- MRE11 (MRE11 double strand break repair nuclease)
- MSH2 (mutS homolog 2)
- MSH3 (mutS homolog 3)
- MTUS2 (microtubule associated scaffold protein 2)
- NCAM1 (neural cell adhesion molecule 1)
- NCOA3 (nuclear receptor coactivator 3)
- NEK3 (NIMA related kinase 3)
- NEK5 (NIMA related kinase 5)
- NEK6 (NIMA related kinase 6)
- NIN (ninein)
- NPR1 (natriuretic peptide receptor 1)
- NR1H2 (nuclear receptor subfamily 1 group H member 2)
- OR2L13 (olfactory receptor family 2 subfamily L member 13)
- PAX3 (paired box 3)
- PAX5 (paired box 5)
- PCDH15 (protocadherin related 15)
- PDGFRA (platelet derived growth factor receptor alpha)
- PDZRN4 (PDZ domain containing ring finger 4)
- PIK3C2G (phosphatidylinositol-4-phosphate 3-kinase catalytic subunit type 2 gamma)
- PIK3R4 (phosphoinositide-3-kinase regulatory subunit 4)
- PMS1 (PMS1 homolog 1, mismatch repair system component)
- PRKCG (protein kinase C gamma)
- PRKCQ (protein kinase C theta)
- PRKDC (protein kinase, DNA-activated, catalytic subunit)
- PRKG2 (protein kinase cGMP-dependent 2)
- RECQL4 (RecQ like helicase 4)
- ROBO1 (roundabout guidance receptor 1)
- RPGRIP1 (RPGR interacting protein 1)
- RUNX1T1 (RUNX1 partner transcriptional co-repressor 1)
- SERPINA12 (serpin family A member 12)
- SOS1 (SOS Ras/Rac guanine nucleotide exchange factor 1)
- SUZ12 (SUZ12 polycomb repressive complex 2 subunit)
- TGFB2 (transforming growth factor beta 2)
- TP63 (tumor protein p63)
- TRAF6 (TNF receptor associated factor 6)
- TRIM33 (tripartite motif containing 33)
- TRPM6 (transient receptor potential cation channel subfamily M member 6)
- TRRAP (transformation/transcription domain associated protein)
- TTN (titin)
- UBE3B (ubiquitin protein ligase E3B)
- VEGFC (vascular endothelial growth factor C)
- VEGFD (vascular endothelial growth factor D)
- ZMYM2 (zinc finger MYM-type containing 2)

Gene set: NCIH1385
disease: squamous cell neuro- endocrine carcinoma (lung primary) (Cell Line Ontology, CLO_0007991)
